# Temporomandibular_joint

Organism: Homo sapiens
Source: Enrichr library Jensen TISSUES
Set type: genes or proteins expressed in a tissue or cell type
Resource: http://tissues.jensenlab.org/

Genes (10):
GALNT3, PRG4, PLCB4, MIOS, DDR2, SHOX2, MMP3, ADAMTS5, DCN, FMOD
